N9-isopropylolomoucine
Homo sapiens, Probes & Drugs

Targets (10):
- CDK1 (cyclin dependent kinase 1): biochemical pActivity 5.06; cellular pActivity 5.7
- CDK2 (cyclin dependent kinase 2): biochemical pActivity 5.45
- CDK5 (cyclin dependent kinase 5): biochemical pActivity 5.9
- CLK2 (CDC like kinase 2): biochemical pActivity 5.8
- CLK4 (CDC like kinase 4): biochemical pActivity 5.6
- CSNK1D (casein kinase 1 delta): biochemical pActivity 5.6
- DYRK1A (dual specificity tyrosine phosphorylation regulated kinase 1A): biochemical pActivity 5.5
- HIPK4 (homeodomain interacting protein kinase 4): biochemical pActivity 5.7
- RORC (RAR related orphan receptor C): biochemical pActivity 4.45
- SRPK1 (SRSF protein kinase 1): biochemical pActivity 5.2
